Organism: Caenorhabditis elegans
Source: WormBase anatomy annotations

Genes expressed here (4):
- glr-8 (Ionotropic glutamate receptor L-glutamate and glycine-binding domain-containing protein): WBPaper00060815 | enriched, WBPaper00061340
- lin-41 (Protein lin-41): WBPaper00061922
- ser-7 (G-protein coupled receptors family 1 profile domain-containing protein): WBPaper00026843 | enriched, WBPaper00061340
- unc-17 (Vesicular acetylcholine transporter unc-17): WBPaper00060815

Genes expressed here: enriched, WBPaper00061340 (298):
C50B8.4, let-522, cest-32, ZC416.2, cyld-1, pgp-14, dmsr-2, rbg-1, R10H10.4, gst-11, his-41, clec-193, lat-1, unc-53, ceh-19, mina-1, cpn-1, R09E10.5, egrh-2, F31E3.12, glr-7, nhr-15, clec-84, unc-31, T28A8.3,
ptrg-1, hsp-16.41, his-55, F38A1.13, Y39G10AL.1, gldi-7, F54G2.1, nhr-35, ubc-17, nhr-136, abt-2, Y48G1C.6, inx-20, crb-3, lgc-40, snt-4, fbxb-46, ric-4, nssp-40, mec-12, his-29, lgc-33, tph-1, Y64G10A.7, irld-8,
fbxb-29, clec-225, Y53F4B.12, C52E2.2, pqn-73, aqp-5, Y39G10AR.15, Y37A1A.4, nhr-239, Y53F4B.62, hsp-16.2, degt-1, F13H8.11, tmc-1, W05B2.2, wht-6, R05D7.3, Y49E10.30, Y70C5C.1, F38B7.3, F44E5.5, F25H9.2, hmbx-1, F26F12.3, R11.4,
F36H5.17, hlh-14, fbxa-137, bcc-1, C05C9.1, gpx-3, lntl-1, cka-2, F52G3.5, ttyh-1, egl-9, hum-6, sgnh-1, K02E10.6, srt-69, W01C9.1, trh-1, dnj-16, C50B8.6, cutl-13, htrl-1, gmeb-2, F41C3.8, alr-1, kin-36,
his-62, C48D1.1, lgc-29, F55C5.10, W06F12.2, fbxb-77, ric-19, C09D4.2, glit-1, F26F2.8, T25D10.4, hsp-16.48, W09D10.4, F14D7.2, maph-1.3, cdh-3, nhr-125, lgc-6, M05B5.7, elmd-1, F56C9.8, nep-12, F35G2.3, unc-86, R12H7.4,
igcm-4, syd-1, hil-7, T07D4.2, Y32H12A.1, lgc-47, F49H12.3, idpc-7, cpb-2, F13H10.6, F45E1.1, ZK836.3, ave-1, mnm-2, bam-2, lem-2, ceh-2, exc-7, fbf-2, znf-474, T25F10.4, M153.5, del-7, Y57G11C.22, sdz-38,
unc-18, H03E18.2, ubc-22, sto-6, his-37, syx-2, R12B2.2, dnj-25, pugs-6, str-173, vet-2, R02F2.4, twk-43, ZK757.1, mob-3, lgc-7, ZK1290.14, B0393.5, egl-46, fbxa-206, F30F8.5, C30A5.4, F53H4.4, T25B9.3, syd-9,
C30G12.1, eat-6, F29B9.5, R13H4.7, F56D5.5, zig-8, acr-10, F07C3.9, nmgp-1, nspb-11, mgl-1, Y51H7C.10, W05H5.1, T22B2.1, F46C5.2, ZK616.1, flp-15, clec-187, glb-19, M195.2, Y73B6BL.270, ZK1010.8, Y37E11B.10, F21D9.1, mlc-6,
eya-1, kqt-2, eat-5, del-8, pqn-36, Y73F8A.5, F28F5.4, hlh-11, ptl-1, F19C6.4, Y71G12B.31, F55D12.5, F26E4.7, ssp-28, fbxb-3, hrg-14, C05G5.1, W06H8.2, ZK813.6, F28F9.3, F44E5.4, srh-125, Y37D8A.16, C34D1.4, acc-1,
mrpl-45, gipc-1, lgc-27, gogo-1, zig-5, K07H8.12, fbxb-88, W01C8.5, sto-4, rig-3, inx-6, C05D10.4, nlp-43, egl-18, C53A5.11, C14A11.9, C10G8.2, Y62E10A.20, W06F12.3, ceh-45, gur-3, gipc-2, Y71G12B.35, ZK287.1, F57B1.6,
cyn-17, nhr-183, unc-83, rep-1, iglr-3, lgc-1, Y51A2A.16, M01H9.2, npr-20, lon-2, rnh-1.2, F58D5.3, vet-1, ceh-34, C32E8.4, F31D4.8, pqn-8, spp-25, glb-3, tsp-13, cest-19, T23F2.4, T28C6.10, Y72A10A.1, lim-9,
ttr-54, twk-11, Y66D12A.24, ceh-48, Y82E9BL.5, chil-23, ZC443.2, ttr-40, spe-15, twk-23, spp-7, flp-32, srh-211, srr-4, AH9.6, spe-51, col-132, W10C8.6, lag-1, T02E9.5, R05H5.7, T11F9.22, gadr-2

Further genes annotated to more specific terms (250):
C05C12.6, K11H12.8, rig-5, ceh-82, cca-1, nhr-194, ND6, smg-4, rps-3, snt-1, rpl-39, ceh-58, F52E4.5, tyra-2, tag-120, twk-30, F48A9.2, trf-2, ceh-39, rps-15, cal-4, ceh-38, rps-9, crt-1, vdac-1,
B0361.4, W02B8.1, hsp-4, C08G5.6, F14B6.2, Y38H6C.20, F58E6.11, W05H12.1, hpo-28, Y116A8C.29, R10E9.3, sto-1, rpl-3, myrf-1, egl-43, tos-1, hmg-11, nssp-58, rpl-37A, abt-4, Y48G1BM.2, rab-3, lgc-38, C54E4.4, gpcp-2,
cla-1, pqn-89, Y9D1A.2, R07B1.11, dmsr-6, egl-47, efn-2, nssp-41, T22F3.10, unc-41, nhr-236, best-9, ran-1, F13H10.1, C53C7.5, rps-5, sqr-1, pbo-1, snb-1, F46C5.7, F55C12.4, gst-36, C25A11.10, rps-4, H04M03.12,
tkr-1, fbxc-57, dgn-1, nanp-1, rps-13, dhrr-1, ncam-1, K07D4.5, ceh-74, C55A6.6, rpl-10a, npr-6, tag-196, srg-40, skr-2, C08G9.1, C16D9.6, nssp-13, ador-1, clh-2, pha-4, ser-5, gst-5, inx-7, rpl-5,
R107.5, cnp-2, lgc-9, rpl-4, hsp-16.11, sulp-4, athp-3, ceh-100, ZK1320.13, rpl-7, F10G8.2, aakg-4, rps-27A, rig-6, nssp-70, C17G10.7, unc-129, haf-1, kcnl-4, rplp-0, col-76, rpl-35, MTCE.7, ceh-18, hot-1,
npr-17, F40H3.1, tba-2, lim-7, acr-3, set-30, dma-1, ceh-89, lev-10, twk-46, srd-51, pho-8, Y47G6A.13, sul-2, ins-10, eak-6, C30H6.5, rack-1, T03G11.9, cip-2A, nsph-1.1, lgx-1, T24F1.4, nssp-90, ZK616.65,
gpc-2, nte-1, acy-2, F16B3.3, ceh-21, ceh-44, rrn-3.56, F45E12.6, rpl-18, set-11, mig-10, npr-18, tbx-2, ceh-41, Y53F4B.51, anc-1, ceh-30, C50C3.5, glc-2, bath-37, F52A8.3, Y43F8B.1, glb-16, txt-13, cpx-1,
rpl-37.2, his-72, mec-2, F57B7.2, srd-49, mpz-1, F54D1.6, dig-1, T05H10.8, rpl-24, gei-13, F13C5.5, nosr-1, clec-265, R01H2.7, rps-26, Y38A10A.11, rpl-13, let-858, lin-1, T15B12.1, hsp-90, W04C9.5, rps-7, ncs-6,
F19C7.8, ceh-88, D1053.3, nkcc-1, skr-1, vab-1, C14A11.5, fbxc-6, snt-3, egl-36, C46C2.3, mod-1, rpl-11.2, hsp-110, lin-42, C30E1.9, calm-1, ZK353.10, flp-2, ubq-2, C05G5.7, lgc-30, F28B12.6, pqn-74, srx-124,
rpsa-1, psd-1, Y9D1A.1, srab-14, rpl-10L, M03C11.1, rpl-38, D2063.1, F27D9.7, F28C6.5, nab-1, cyn-7, lron-15, rpl-8, sfrp-1, rrn-3.1, shl-1, C32F10.4, F46C5.4, inx-3, flp-21, fbxc-41, F13D2.1, T14B4.8, unc-9

Structure: MC neuron
Neuron class of two marginal cell neuron of the pharynx.
Identifier: WBbt:0003638
Parent terms: is a pharyngeal neuron; is a cholinergic neuron; part of metacorpus
Child terms with annotated genes: MCR (442); MCL (551)
